Organism: Homo sapiens
Source: Probes & Drugs

Targets (16):
- GRIK1 (glutamate ionotropic receptor kainate type subunit 1): biochemical pActivity 4.94
- GRIN3B (glutamate ionotropic receptor NMDA type subunit 3B): biochemical pActivity 4.34
- GRIK3 (glutamate ionotropic receptor kainate type subunit 3): biochemical pActivity 4.94
- GRIN2C (glutamate ionotropic receptor NMDA type subunit 2C): biochemical pActivity 4.34
- GRIA3 (glutamate ionotropic receptor AMPA type subunit 3): biochemical pActivity 5.29
- GRIN1 (glutamate ionotropic receptor NMDA type subunit 1): biochemical pActivity 4.47
- GRIN2B (glutamate ionotropic receptor NMDA type subunit 2B): biochemical pActivity 4.34
- GRIA4 (glutamate ionotropic receptor AMPA type subunit 4): biochemical pActivity 5.29
- GRIA1 (glutamate ionotropic receptor AMPA type subunit 1): biochemical pActivity 5.29
- GRIK2 (glutamate ionotropic receptor kainate type subunit 2): biochemical pActivity 4.94
- GRIN2A (glutamate ionotropic receptor NMDA type subunit 2A): biochemical pActivity 4.34
- GRIA2 (glutamate ionotropic receptor AMPA type subunit 2): biochemical pActivity 5.29
- GRIN3A (glutamate ionotropic receptor NMDA type subunit 3A): biochemical pActivity 4.34
- GRIK5 (glutamate ionotropic receptor kainate type subunit 5): biochemical pActivity 4.94
- GRIN2D (glutamate ionotropic receptor NMDA type subunit 2D): biochemical pActivity 4.34
- GRIK4 (glutamate ionotropic receptor kainate type subunit 4): biochemical pActivity 4.94

Compound: TQX-173
